disease of anatomical entity
Mus musculus, Alliance of Genome Resources disease annotations

A disease that manifests in a defined anatomical structure.

Identifier: DOID:7
Parent terms: is a disease
Child terms with annotated genes: thoracic disease (2717); cardiovascular system disease (2669); reproductive system disease (1362); integumentary system disease (1460); musculoskeletal system disease (2894); endocrine system disease (2702); immune system disease (1837); hematopoietic system disease (1009); gastrointestinal system disease (2568); nervous system disease (6453); Skin and Connective Tissue Diseases (2658); Immune & Inflammatory Diseases (2226); Hemic and Lymphatic Diseases (1339); Urogenital Diseases (2435)
Further genes annotated only to more specific terms: 8576
Evidence codes: IEA electronic annotation

Associated genes (118):
- A2m (alpha-2-macroglobulin): marker via orthology, IEA based on A2m (Rno)
- Acsl3 (acyl-CoA synthetase long-chain family member 3): marker via orthology, IEA based on Acsl3 (Rno)
- Acsl4 (acyl-CoA synthetase long-chain family member 4): marker via orthology, IEA based on Acsl4 (Rno)
- Acsl6 (acyl-CoA synthetase long-chain family member 6): marker via orthology, IEA based on Acsl6 (Rno)
- Acss2 (acyl-CoA synthetase short-chain family member 2): marker via orthology, IEA based on ACSS2 (Hsa)
- Adora1 (adenosine A1 receptor): implicated via orthology, IEA based on Adora1 (Rno)
- Ager (advanced glycosylation end product-specific receptor): marker via orthology, IEA based on AGER (Hsa)
- Agtr2 (angiotensin II receptor, type 2): implicated via orthology, IEA based on AGTR2 (Hsa)
- Aif1 (allograft inflammatory factor 1): marker via orthology, IEA based on Aif1 (Rno)
- Akap12 (A kinase anchor protein 12): marker via orthology, IEA based on Akap12 (Rno)
- Alox5 (arachidonate 5-lipoxygenase): implicated via orthology, IEA based on Alox5 (Rno)
- Alox5ap (arachidonate 5-lipoxygenase activating protein): implicated via orthology, IEA based on Alox5ap (Rno)
- Ambp (alpha 1 microglobulin/bikunin precursor): marker via orthology, IEA based on AMBP (Hsa)
- Anxa1 (annexin A1): marker via orthology, IEA based on Anxa1 (Rno)
- Apoa4 (apolipoprotein A-IV): marker via orthology, IEA based on Apoa4 (Rno)
- Bdkrb2 (bradykinin receptor, beta 2): implicated via orthology, IEA based on Bdkrb2 (Rno)
- Bdnf (brain derived neurotrophic factor): marker via orthology, IEA based on Bdnf (Rno)
- Cabs1 (calcium binding protein, spermatid specific 1): implicated via orthology, IEA based on CABS1 (Hsa)
- Calca (calcitonin/calcitonin-related polypeptide, alpha): marker via orthology, IEA based on Calca (Rno)
- Camk2a (calcium/calmodulin-dependent protein kinase II alpha): marker via orthology, IEA based on Camk2a (Rno)
- Ccl2 (C-C motif chemokine ligand 2): marker via orthology, IEA based on Ccl2 (Rno)
- Ccl5 (C-C motif chemokine ligand 5): marker via orthology, IEA based on Ccl5 (Rno)
- Ccr5 (C-C motif chemokine receptor 5): marker via orthology, IEA based on Ccr5 (Rno)
- Cdk5 (cyclin dependent kinase 5): implicated via orthology, IEA based on Cdk5 (Rno)
- Cebpb (CCAAT/enhancer binding protein beta): marker via orthology, IEA based on CEBPB (Hsa)
- Crp (C-reactive protein, pentraxin-related): marker via orthology, IEA based on Crp (Rno)
- Ctla4 (cytotoxic T-lymphocyte-associated protein 4): marker via orthology, IEA based on CTLA4 (Hsa)
- Cx3cr1 (C-X3-C motif chemokine receptor 1): marker via orthology, IEA based on Cx3cr1 (Rno)
- Cxcl1 (C-X-C motif chemokine ligand 1): implicated via orthology, IEA based on Cxcl1 (Rno)
- Cxcl3 (C-X-C motif chemokine ligand 3): marker via orthology, IEA based on Cxcl3 (Rno)
- Cxcr2 (C-X-C motif chemokine receptor 2): implicated via orthology, IEA based on Cxcr2 (Rno)
- Cyp1a1 (cytochrome P450, family 1, subfamily a, polypeptide 1): marker via orthology, IEA based on Cyp1a1 (Rno)
- Cyp3a11 (cytochrome P450, family 3, subfamily a, polypeptide 11): marker via orthology, IEA based on Cyp3a23-3a1 (Rno)
- Cyp3a13 (cytochrome P450, family 3, subfamily a, polypeptide 13): marker via orthology, IEA based on CYP3A4 (Hsa)
- Cyp3a16 (cytochrome P450, family 3, subfamily a, polypeptide 16): marker via orthology, IEA based on Cyp3a23-3a1 (Rno)
- Cyp3a41a (cytochrome P450, family 3, subfamily a, polypeptide 41A): marker via orthology, IEA based on Cyp3a23-3a1 (Rno)
- Cyp3a41b (cytochrome P450, family 3, subfamily a, polypeptide 41B): marker via orthology, IEA based on Cyp3a23-3a1 (Rno)
- Cyp3a44 (cytochrome P450, family 3, subfamily a, polypeptide 44): marker via orthology, IEA based on Cyp3a23-3a1 (Rno)
- Cysltr1 (cysteinyl leukotriene receptor 1): implicated via orthology, IEA based on CYSLTR1 (Hsa)
- Egfbp2 (epidermal growth factor binding protein type B): implicated via orthology, IEA based on Klk1 (Rno)
- Egfr (epidermal growth factor receptor): implicated via orthology, IEA based on Egfr (Rno)
- F11r (F11 receptor): marker via orthology, IEA based on F11r (Rno)
- F3 (coagulation factor III, tissue factor): marker via orthology, IEA based on F3 (Rno)
- Fgf2 (fibroblast growth factor 2): marker via orthology, IEA based on Fgf2 (Rno)
- Fgg (fibrinogen gamma chain): marker via orthology, IEA based on Fgg (Rno)
- Hoxa13 (homeobox A13): implicated via orthology, IEA based on HOXA13 (Hsa)
- Hp (haptoglobin): marker via orthology, IEA based on Hp (Rno)
- Icam1 (intercellular adhesion molecule 1): implicated via orthology, IEA based on Icam1 (Rno)
- Il10 (interleukin 10): marker via orthology, IEA based on IL10 (Hsa), Il10 (Rno)
- Il15 (interleukin 15): marker via orthology, IEA based on Il15 (Rno)
- Il1a (interleukin 1 alpha): implicated via orthology, IEA based on IL1A (Hsa)
- Il1b (interleukin 1 beta): marker via orthology, IEA based on Il1b (Rno)
- Il1rn (interleukin 1 receptor antagonist): marker via orthology, IEA based on Il1rn (Rno)
- Il6 (interleukin 6): implicated via orthology, IEA based on Il6 (Rno)
- Irf6 (interferon regulatory factor 6): implicated via orthology, IEA based on IRF6 (Hsa)
- Kcnk2 (potassium channel, subfamily K, member 2): marker via orthology, IEA based on Kcnk2 (Rno)
- Klk1 (kallikrein 1): implicated via orthology, IEA based on Klk1 (Rno)
- Klk1b1 (kallikrein 1-related peptidase b1): implicated via orthology, IEA based on Klk1 (Rno)
- Klk1b11 (kallikrein 1-related peptidase b11): implicated via orthology, IEA based on Klk1 (Rno)
- Klk1b16 (kallikrein 1-related peptidase b16): implicated via orthology, IEA based on Klk1 (Rno)
- Klk1b21 (kallikrein 1-related peptidase b21): implicated via orthology, IEA based on Klk1 (Rno)
- Klk1b22 (kallikrein 1-related peptidase b22): implicated via orthology, IEA based on Klk1 (Rno)
- Klk1b24 (kallikrein 1-related peptidase b24): implicated via orthology, IEA based on Klk1 (Rno)
- Klk1b26 (kallikrein 1-related petidase b26): implicated via orthology, IEA based on Klk1 (Rno)
- Klk1b27 (kallikrein 1-related peptidase b27): implicated via orthology, IEA based on Klk1 (Rno)
- Klk1b3 (kallikrein 1-related peptidase b3): implicated via orthology, IEA based on Klk1 (Rno)
- Klk1b4 (kallikrein 1-related pepidase b4): implicated via orthology, IEA based on Klk1 (Rno)
- Klk1b5 (kallikrein 1-related peptidase b5): implicated via orthology, IEA based on Klk1 (Rno)
- Klk1b8 (kallikrein 1-related peptidase b8): implicated via orthology, IEA based on Klk1 (Rno)
- Klk1b9 (kallikrein 1-related peptidase b9): implicated via orthology, IEA based on Klk1 (Rno)
- Lst1 (leukocyte specific transcript 1): marker via orthology, IEA based on LST1 (Hsa)
- Mif (macrophage migration inhibitory factor (glycosylation-inhibiting factor)): implicated via orthology, IEA based on Mif (Rno)
- Mki67 (antigen identified by monoclonal antibody Ki 67): marker via orthology, IEA based on MKI67 (Hsa)
- Mtor (mechanistic target of rapamycin kinase): implicated via orthology, IEA based on Mtor (Rno)
- Muc2 (mucin 2): marker via orthology, IEA based on Muc2 (Rno)
- Ngf (nerve growth factor): marker via orthology, IEA based on Ngf (Rno)
- Npff (neuropeptide FF-amide peptide precursor): marker via orthology, IEA based on Npff (Rno)
- Npy5r (neuropeptide Y receptor Y5): implicated via orthology, IEA based on Npy5r (Rno)
- Ntrk2 (neurotrophic tyrosine kinase, receptor, type 2): marker via orthology, IEA based on Ntrk2 (Rno)
- Oprm1 (opioid receptor, mu 1): marker via orthology, IEA based on Oprm1 (Rno)
- Pax4 (paired box 4): implicated via orthology, IEA based on vab-3 (Cel)
- Pax6 (paired box 6): implicated via orthology, IEA based on vab-3 (Cel)
- Pcsk1 (proprotein convertase subtilisin/kexin type 1): marker via orthology, IEA based on Pcsk1 (Rno)
- Pcsk2 (proprotein convertase subtilisin/kexin type 2): marker via orthology, IEA based on Pcsk2 (Rno)
- Pde5a (phosphodiesterase 5A, cGMP-specific): implicated via orthology, IEA based on Pde5a (Rno)
- Pdgfb (platelet derived growth factor subunit B): marker via orthology, IEA based on PDGFB (Hsa)
- Pdpn (podoplanin): marker via orthology, IEA based on Pdpn (Rno)
- Pgf (placental growth factor): implicated via orthology, IEA based on PGF (Hsa) | marker via orthology, IEA based on PGF (Hsa)
- Pik3cg (phosphatidylinositol-4,5-bisphosphate 3-kinase catalytic subunit gamma): implicated via orthology, IEA based on Pik3cg (Rno)
- Pla2g4a (phospholipase A2, group IVA (cytosolic, calcium-dependent)): implicated via orthology, IEA based on Pla2g4a (Rno)
- Pla2g7 (phospholipase A2, group VII (platelet-activating factor acetylhydrolase, plasma)): marker via orthology, IEA based on PLA2G7 (Hsa)
- Plau (plasminogen activator, urokinase): marker via orthology, IEA based on PLAU (Hsa)
- Pomc (pro-opiomelanocortin-alpha): marker via orthology, IEA based on POMC (Hsa), Pomc (Rno)
- Pparg (peroxisome proliferator activated receptor gamma): implicated via orthology, IEA based on Pparg (Rno)
- Ptger4 (prostaglandin E receptor 4 (subtype EP4)): implicated via orthology, IEA based on Ptger4 (Rno)
- Ptges (prostaglandin E synthase): marker via orthology, IEA based on Ptges (Rno)
- Ptgs2 (prostaglandin-endoperoxide synthase 2): implicated via orthology, IEA based on Ptgs2 (Rno)
- S100a8 (S100 calcium binding protein A8 (calgranulin A)): marker via orthology, IEA based on S100a8 (Rno)
- S100b (S100 protein, beta polypeptide, neural): marker via orthology, IEA based on S100B (Hsa)
- Sdc1 (syndecan 1): implicated via orthology, IEA based on SDC1 (Hsa), Sdc1 (Rno)
- Serpinc1 (serine (or cysteine) peptidase inhibitor, clade C (antithrombin), member 1): marker via orthology, IEA based on Serpinc1 (Rno) | implicated via orthology, IEA based on SERPINC1 (Hsa)
- Serpinf1 (serine (or cysteine) peptidase inhibitor, clade F, member 1): implicated via orthology, IEA based on SERPINF1 (Hsa)
- Serping1 (serine (or cysteine) peptidase inhibitor, clade G, member 1): implicated via orthology, IEA based on SERPING1 (Hsa)
- Spink1 (serine peptidase inhibitor, Kazal type 1): marker via orthology, IEA based on Spink1 (Rno)
- Tac1 (tachykinin 1): marker via orthology, IEA based on Tac1 (Rno)
- Tacr1 (tachykinin receptor 1): implicated via orthology, IEA based on Tacr1 (Rno)
- Tacr3 (tachykinin receptor 3): marker via orthology, IEA based on Tacr3 (Rno)
- Tfam (transcription factor A, mitochondrial): implicated via orthology, IEA based on Tfam (Rno)
- Thbd (thrombomodulin): implicated via orthology, IEA based on THBD (Hsa)
- Tlr2 (toll-like receptor 2): implicated via orthology, IEA based on Tlr2 (Rno) | marker via orthology, IEA based on TLR2 (Hsa)
- Tlr6 (toll-like receptor 6): implicated via orthology, IEA based on Tlr6 (Rno)
- Tnf (tumor necrosis factor): marker via orthology, IEA based on Tnf (Rno)
- Tnfaip6 (tumor necrosis factor alpha induced protein 6): implicated via orthology, IEA based on TNFAIP6 (Hsa)
- Tnfrsf11a (tumor necrosis factor receptor superfamily, member 11a, NFKB activator): marker via orthology, IEA based on TNFRSF11A (Hsa)
- Tnfrsf1b (tumor necrosis factor receptor superfamily, member 1b): implicated via orthology, IEA based on TNFRSF1B (Hsa)
- Trpv1 (transient receptor potential cation channel, subfamily V, member 1): marker via orthology, IEA based on Trpv1 (Rno)
- Vdr (vitamin D (1,25-dihydroxyvitamin D3) receptor): implicated via orthology, IEA based on VDR (Hsa)
- Wnt4 (WNT family member 4): implicated via orthology, IEA based on WNT4 (Hsa)
